Gene list: MP_SMALL_PTERYGOID_BONE
Species: Mus musculus
Database: MSigDB 2026.2.Mm, Mammalian Phenotype Ontology
Description: reduced size of the bone region which corresponds to the inner plate of the pterygoid process of the mammalian skull
Exact source: MP:0004456

Members (7):
Bmp7, Dlx2, Foxc2, Foxi3, Gsc, Mn1, Prrx1
